Organism: Homo sapiens
Source: ChIP-Atlas target genes
Method: ChIP-seq peaks within 1 kb of the transcription start site, averaged over public experiments; at most 1,000 genes are listed

Genes ranked by mean peak score (202):
SLC35E1, YARS1, S100PBP, PDAP1, BUD31, WDR74, MTHFD2, MEIS2, DNAJB4, TARS1, SARS1, ULBP1, CHMP4C, SIRT4, CBX4, HERPUD1, STK40, OPLAH, TMEM231, GARS1, C12orf57, TSEN15, PYCR1, SESN2, MAP3K20,
IARS1, ASB15, TRIB3, WHR1, DXO, XPOT, GHITM, ETFDH, C4orf46, PREPL, CAMKMT, EIF1, SH2B3, DDAH2, BEST1, IL20RB, KRTAP2-4, MTRNR2L2, SIAH1, TIMM44, DDX19B, AARS1, EIF2S2, GOT1, DDIT4,
INPP5B, BCAT1, KLHL12, SLC1A5, CTH, MARS1, ARHGAP9, ADARB1, SLC7A11, MRPS30, ASNS, DPH5, POLDIP3, ATF3, DCUN1D5, CARS1, MRPS15, GTPBP2, PSAT1, CLIC4, SLC7A1, EPRS1, GZF1, LRIF1, DLX1,
NUP214, EIF2S3, CEBPG, SHMT2, NIBAN1, H1-2, BTNL10P, TBL1X, ZCWPW1, MEPCE, HSPA9, SLC45A4, NDUFAB1, H2BC5, HIC2, LTN1, ABCG1, SRSF7, SEC24C, RPL9, LIAS, H4C8, NCOA7, H2BC11, H2AC11,
ATP5F1E, PPIL2, PRRC2A, KCTD7, ANP32B, CHAC1, TOP3B, SLC38A1, PPP1R15B, UBE3C, UBR4, CFAP107, WDR25, WARS1, PDE4A, USP17L5, USP17L30, USP17L29, USP17L28, USP17L27, USP17L26, USP17L25, USP17L24, URB1, AURKAIP1,
INHBE, MTRNR2L8, NFE2L2, H1-4, TMEM144, SCRIB, RHBDD2, GPT2, GAGE2C, GAGE2B, GAGE2A, PTBP1, JMY, TXNDC12, BTF3L4, POLD1, KDM6B, KDM3A, F11R, NPAS4, DNAJA3, HLCS, LOC102724560, CBS, KNL1,
MRPL40, HIRA, RHOQ, ATP6V1E2, TTI2, TNFRSF10B, POLR2J3, PTPN18, OR8G2P, H4C3, CUL7, TSLIG1, RBBP4, LZTR1, SYCE2, RSL24D1, PDF, AGO3, POFUT4, BRCA1, ZNF460, HEXIM1, UBB, SCAMP3, NXF1,
TRUB2, COQ4, SLC35A2, P4HB, EXOSC6, CHMP2A, ZNF280A, BAG6, MAPK1, MYLIP, TSPOAP1, SLC38A2, MPV17, PRKRIP1, ZSCAN31, PRAME, B3GALT4, CSKMT, C11orf98, TIMM13, POMZP3, MRPL53, COQ5, ZCWPW2, MED15,
AZI2, IFNAR1

Factor: ZSCAN32 (zinc finger and SCAN domain containing 32)
